# transketolase activity

Organism: Bos taurus
Source: Gene Ontology annotations
Aspect: molecular function
Evidence codes: IBA biological aspect of ancestor; IEA electronic annotation; ISS sequence or structural similarity

Catalysis of the reversible transfer of a 2-carbon ketol group (CH2OH-CO-) from a ketose phosphate donor to an aldose phosphate acceptor.

Genes annotated directly (3):
- TKTL2 (transketolase like 2): enables, IEA; IBA
- TKTL1 (transketolase like 1): enables, IEA; ISS; IBA
- TKT (transketolase): enables, IEA; ISS; IBA

Identifier: GO:0004802
Parent terms: is a transketolase or transaldolase activity
